# sporulation

Organism: Saccharomyces cerevisiae S288C
Source: Gene Ontology annotations
Aspect: biological process
Evidence codes: IDA direct assay; IEA electronic annotation; IGI genetic interaction; IMP mutant phenotype

The process whose specific outcome is the progression of a spore over time, from its initiation to the mature structure. A spore is a structure that can be used for dissemination, for survival of adverse conditions because of its heat and desiccation resistance, and/or for reproduction.

Genes annotated directly (11):
- SSO1 (syntaxin): involved in, IDA PMID:19064671
- PES4 (Pes4p): involved in, IGI with MIP6 PMID:28193845; IEA
- NDT80 (transcription factor NDT80): involved in, IMP PMID:9660952
- SNC2 (SNAP receptor SNC2): involved in, IDA PMID:19064671
- JHD2 (histone demethylase): involved in, IMP PMID:23123093
- RFA1 (replication factor A subunit protein RFA1): involved in, IMP PMID:7862153
- IME1 (transcription factor IME1): involved in, IMP PMID:9660952
- SPO20 (Spo20p): involved in, IDA PMID:19064671
- CDC10 (septin CDC10): involved in, IDA PMID:18701287; IEA
- HHO1 (histone H1): involved in, IMP PMID:22586276
- MIP6 (Mip6p): involved in, IGI with PES4 PMID:28193845; IEA

Complexes and other annotated entities (1):
- Vesicular SNARE complex SSO1-SPO20-SNC2: involved in, IDA PMID:19064671

Further genes annotated to more specific terms (131):
ACT1, RIM4, SEC2, ARP2, FKS1, DIT2, CDA2, TEP1, SPO73, SHP1, OSW1, SPS2, IRC18, YNL296W, QDR3, SNC1, CRR1, MPC54, MSS4, SMA1, CWP1, RPS9A, VPS13, SSP1, LOH1,
SET1, SPR1, SPO24, BMH1, FKS3, IRC14, HHT2, IRC19, SWM1, IML3, SPR28, YPL205C, CDA1, SHC1, YLR269C, GPB2, SET2, SMK1, SUR7, EMI2, CTS2, GSC2, ATG45, LDS2, SPO16,
PMD1, SPO75, PRB1, RRT8, BMH2, QDR1, DIT1, BUD30, RAS2, SEC4, SPO71, SPO77, ERV14, SDH5, OSW7, END3, RHO1, MUM3, UBX7, UBX4, YNL018C, XRS2, YNL194C, YNL034W, SPS4,
HHT1, YVH1, PAU8, POG1, ISC10, SPO14, GAS2, AMA1, YSW1, PFS1, SHE10, CHS3, RRT12, RIM21, DTR1, SPS100, ATG26, CHS5, OSW2, RIM101, MSO1, LDO16, SPS19, SPO1, AQY1,
SSP2, MCK1, GLC7, MRE11, SPR3, YSP3, LDS1, SPO19, GIP1, GAS4, SEC14, VID28, SPS18, SMA2, YOR338W, RIM11, DON1, SPO21, SPO74, FMP45, SPS1, SSO2, SPS22, UBX6, VPS54,
GPA2, ADY3, RIM9, RIM20, SPR6, ADY4

Identifier: GO:0043934
Parent terms: is a developmental process
Child terms with annotated genes: sporulation resulting in formation of a cellular spore (134); sexual sporulation (124)
